Transcription factor: ZNF30 (zinc finger protein 30)
Species: Homo sapiens
Database: ChEA3 tissue library, cervix
Content: genes co-expressed with the factor in samples of this tissue

Co-expressed genes (300):
NIPA2 PPP1R8 HMGB3 YWHAH PEX7 SNURF RDM1 ABCE1 ENOPH1 STOML2 FAF2 HNRNPC TCP1 UBE2G1 SAE1 RP11-73M18.2 PLAA RP1-95L4.4 FAM168B STMN1 CHST10 POPDC3 CBX1 OLA1 SEPHS1
HSPE1-MOB4 METAP1 ACTRT3 PARL CRLS1 DIMT1 PSMD5 RPIA SLBP TDRP PTGES3 DDOST AKIRIN1 SLC25A15 CAAP1 NUCLEOLIN DCAF12 MAPKAP1 STRAP SLC44A3 KCTD17 SUPT16H C10orf88 MRPL3 XRCC5
EEF1A1P10 PREP CDK2AP1 PSMD1 SRSF9 TMEM237 RAB14 AVEN CMTM8 PAQR9 PARP2 ALKBH8 HDAC2 PRPF4 SEC23A EEF1A1P6 SF3A3 HNRNPK MRPL15 EIF4A1P2 DSCC1 ACTL6A EEF1A1P11 ACOT7 C1orf115
NEDD8-MDP1 EEF1A1P7 VDAC3 YWHAQ MRFAP1 GID8 CRK USP14 NPM1 CDC20P1 MOCS2 IL12A MTX2 RP11-64K7.1 PPAT SNRPN NEFH LRRC42 ZNF658B PITHD1 YWHAE HMGN2 VCP DCTD PSMB5
TSLIG3B TOMM34 MRPL49 GAR1 XRCC6 SLC71A2 NEK2P4 CMPK1 RP11-61N20.3 EBAG9 ATIC EEF1A1P1 ANP32A HMCES PLPBP CCT4 ASNSD1 CDC123 METAP2 CSNK2A1 KDM1A EIF3I KAT14 CCNA2 MRGBP
RP11-111F5.2 GPR19 CDK5R1 IMP4 RPA2 UBE2K ANO4 SRXN1 PRRC1 AP3S1 CSE1L PFN2 AURKA PPIC COPS3 MMGT1 DEPDC1B DOLPP1 NDUFA8 TTC4 TOMM22 DUSP14 HDAC1 CCNB1 RFK
ACTBP1 HSP90AB1 THOC3 VTA1 CAPZB UXS1 PRPSAP2 POLR3G SPIN1 IL17D RP11-815N9.2 SCCPDH CENPS ZFP69B PARP4P2 POLE3 PPIL1 CIMIP2C ANXA2P1 STIP1 LRRC20 MIS18A MTMR2 C4orf46 CBFB
ZW10 IFT52 CMAS RAB7A RIBC2 ERCC6L PDCD2L ALKBH3 CFL2 MTREX HSPA8 UQCRFS1P1 GGH GAPDHP65 NPY1R UTP18 NUFIP1 APEX1 HNRNPF NPM1P6 AC083899.3 KHDRBS1 ABCA11P ZMPSTE24 GLO1
RAD21 ENOX2 FARSB RBM27 EEF1A1P22 NXT1 PPIAP11 STAU1 GJA3 GYG1 PSAT1P1 CCT3 GPN3 RP11-665C16.9 EIF5A EEF1A1P28 WASF3 KPNA2 PLS1 STARD7 EEF1B2P6 ERLIN1 DRG1 NPM3 BTBD1
DLAT TBCE SUPT16HP1 MRPS35 AC019097.7 XPOTP1 ADH5 GOLGA5 HOXA2 YTHDF2 CEP170P1 TOMM70 EEF1A1P13 GAPDHP21 SH3BGRL2 EIF2S2 UBE2D2 TOP1 BP-21201H5.1 EXD2 PLAAT1 INA PPP1CC TMED7 UBE2R2
RP11-423H2.1 KPNA3 EEF1A1P29 RP11-137J7.3 PPP6C ELOVL4 MANBAL PCNA FKBP1A C1QBP TPX2 LTV1 ACTR5 DCUN1D5 DBF4P1 PHF5A GOT2P3 CUL3 MAP6D1 GNPNAT1 PRXL2B PGAM1 NCOA5 ARHGEF33 SET
PSMD2 RAN UBE2SP1 PSMD13 HNRNPA1P27 SMARCA5 CCT6A PSMA7 ZNF112 PGBD1 RRAGA CTA-313A17.3 ANP32B HSP90AA1 NRSN2 PROSER1 NFYA RP11-439L8.2 AADAT RP11-382N13.3 SLC25A12 NDFIP2 UBE2E3 SNRPFP1 CCNJ
